Set: IGF-1 receptor and longevity
Species: Homo sapiens
Database: Enrichr library BioPlanet 2019
Set type: genes taking part in a curated pathway
Resource: https://tripod.nih.gov/bioplanet/

Genes (19):
SHC1, HRAS, CAT, IGF1, GRB2, GH1, PDPK1, PIK3CA, IRS1, PIK3R1, SOS1, FOXO3, IGF1R, SOD1, GHR, AKT1, SOD3, SOD2, PIK3CG
